coronary artery
Homo sapiens, Harmonizome dataset TISSUES Curated Tissue Protein Expression Evidence Scores

Either of two arteries that arise one from the left and one from the right side of the aorta immediately above the semilunar valves and supply the tissues of the heart itself. (BRENDA Tissue and Enzyme Source Ontology, BTO_0000290)

Set type: tissue
Association: protein-tissue associations by integrating evidence from manual literature curation
Measurement: association by literature curation

Genes (39):
ABHD18 AKT1S1 ARMCX1 ATP13A3 CD320 CDCA8 COQ5 CSTF2T CTNNBL1 DCBLD2 DYNC1LI1 EIF3M EXO5 HHIP HILPDA KCTD10 MED6 MMP10 MRPL1 MXD3 NFXL1 NME6 OSTF1 PARP6 PDSS1
PGAP6 POGLUT2 PUM1 RANBP1 RPL5 RUVBL1 SPOP SSR2 SUMO3 UNC50 VIM XRCC5 YIPF5 ZNF419
